# SLC37A4

Organism: Homo sapiens
Source: Harmonizome dataset Pathway Commons Protein-Protein Interactions
Set type: interacting protein
Association: protein-protein associations from low-throughput or high-throughput protein-protein interaction data
Measurement: association by data aggregation

solute carrier family 37 (glucose-6-phosphate transporter), member 4. This gene regulates glucose-6-phosphate transport from the cytoplasm to the lumen of the endoplasmic reticulum, in order to maintain glucose homeostasis. It also plays a role in ATP-mediated calcium sequestration in the lumen of the endoplasmic reticulum. Mutations in this gene have been associated with various forms of glycogen storage disease. Alternative splicing in this gene results in multiple transcript variants.[provided by RefSeq, Aug 2009] (NCBI Entrez Gene Database, 2542)

Genes (308):
ABHD12, ACOT8, ACTB, AFG3L2, AIFM1, ALG1, ALYREF, ARCN1, ARL8A, ASPH, ATP1A1, ATP1B3, ATP2A2, ATP5F1A, ATP5F1C, ATP5F1D, ATP5MF, ATP5MG, ATP5MK, ATP5PB, ATP5PD, ATP5PF, ATP5PO, ATXN10, ATXN2L,
AUP1, AURKB, BAG2, BAX, BCAP31, BSG, BZW1, C1QBP, C3, CALM1, CANX, CCDC124, CCDC47, CCDC85C, CCT2, CCT5, CCT7, CDIPT, CEPT1, CHCHD3, CHCHD6, CHP1, CLPB, CLPP, CLPX,
CLTA, COX17, COX4I1, COX5A, COX6C, COXFA4, CPT2, CSE1L, CYB5B, CYB5R3, DAD1, DHCR7, DHRS7, DHRS7B, DNAJA1, DNAJA2, DNAJA4, DNAJC11, DNAJC7, DPM1, ECPAS, EEF1B2, EEF1G, EEF2, EIF2S1,
EIF4A1, ELOB, ELOC, EMD, EPHX1, EPRS1, ERLIN2, ESYT2, FAM162A, FAM186B, FANCD2, FANCI, FKBP8, GCN1, GID8, GIGYF1, GNB3, GTF3C3, GTF3C5, HACD3, HADHA, HADHB, HM13, HNF1A, HNF4A,
HNRNPD, HNRNPDL, HNRNPK, HNRNPM, HSD17B12, HSP90AA1, HSP90AB1, HSPA6, HSPBP1, IARS1, IMMT, IMPDH2, IRAK1, IRS4, KPNA2, KPNB1, KRTCAP2, LAMP1, LETM1, LMAN1, LMAN2, LRPPRC, LYPLAL1, M6PR, MAD2L1,
MAIP1, MARS1, MLF2, MLLT11, MMS19, MTA2, NAP1L1, NDUFA13, NDUFA5, NDUFA8, NDUFAF3, NDUFAF4, NDUFS3, NDUFS7, NIPSNAP1, NOMO3, NRF1, NUCLEOLIN, NUP205, OSBPL8, PABPC1, PARP1, PCBP1, PCBP2, PCNA,
PCYOX1, PGRMC1, PGRMC2, PHB1, PHB2, PHGDH, PNKD, POLDIP2, POLR2H, PPP2CB, PPP2R1A, PPP2R1B, PPP2R5C, PPP6C, PRKDC, PSMD2, PSMD6, PTRH2, RAB10, RAB11A, RAB14, RAB1B, RAB21, RAB5C, RAB6A,
RAB7A, RAD23A, RANBP1, RANBP9, RBBP4, RCN2, RFT1, RPL12, RPL13, RPL15, RPL17, RPL18, RPL19, RPL21, RPL22, RPL23, RPL23A, RPL26, RPL27, RPL29, RPL3, RPL35, RPL36, RPL4, RPL5,
RPL6, RPL7, RPL8, RPLP1, RPLP2, RPN1, RPN2, RPS14, RPS27, RPS28, RPS3A, RPS4X, RPS6, RPSA, RUVBL1, RUVBL2, SACM1L, SCAMP3, SCO2, SDF4, SDHA, SEC22B, SEC61A1, SEC61B, SERBP1,
SFXN1, SHBG, SKP1, SLC16A1, SLC1A5, SLC25A1, SLC25A10, SLC25A11, SLC25A12, SLC25A13, SLC25A18, SLC25A3, SLC25A4, SLC25A5, SLC25A6, SLC3A2, SMC4, SNRPF, SPTLC1, SRPRB, SRSF2, SSR1, SSR3, SSR4, ST13,
STAT2, STAT3, STIP1, STOML2, STUB1, SV2A, SYNGR1, SYNJ2BP, TAGLN2, TARS2, TECR, TFRC, TIMM10, TIMM23, TIMM50, TM9SF2, TMED10, TMED2, TMEM109, TMEM205, TMEM33, TMX1, TNPO2, TNPO3, TNS2,
TOMM22, TOMM70, TRIM28, TTC1, TUBB, TUBB2A, TUBB3, TUBB4A, TUBB4B, TUBB6, TXN, UBC, UBE2C, UFL1, UQCRC1, UQCRC2, USP7, VAMP3, VAPA, VAT1, VDAC1, VDAC2, VIM, XPO1, XPO5,
XPOT, XRCC5, YBX1, YWHAB, YWHAE, YWHAZ, ZMPSTE24, ZNG1F

Link: http://www.ncbi.nlm.nih.gov/gene/2542
